Transcription factor: AT3G09735 (part 2 of 3)
Species: Arabidopsis thaliana
Database: AGRIS AtRegNet

DAP-seq targets, PMID 27203113, continued:
AT3G04210, AT3G04220, AT3G04470, AT3G04480, AT3G04490, AT3G04525, AT3G04550, AT3G04600, AT3G04700, AT3G04721, AT3G04820, AT3G04830, AT3G04850, AT3G04930, AT3G04960, AT3G04970, AT3G05060, AT3G05180, AT3G05320, AT3G05327, AT3G05390, AT3G05430, AT3G05470, AT3G05550, AT3G05602,
AT3G05640, AT3G05675, AT3G05700, AT3G05835, AT3G05900, AT3G05990, AT3G06220, AT3G06310, AT3G06440, AT3G06480, AT3G06590, AT3G06620, AT3G06630, AT3G06640, AT3G06670, AT3G06770, AT3G06840, AT3G06980, AT3G07010, AT3G07030, AT3G07090, AT3G07140, AT3G07150, AT3G07250, AT3G07340,
AT3G07460, AT3G07540, AT3G07565, AT3G07570, AT3G07700, AT3G07720, AT3G07810, AT3G07870, AT3G07890, AT3G07940, AT3G08030, AT3G08610, AT3G08650, AT3G08680, AT3G08960, AT3G09020, AT3G09030, AT3G09080, AT3G09100, AT3G09180, AT3G09385, AT3G09405, AT3G09440, AT3G09470, AT3G09620,
AT3G09630, AT3G09670, AT3G09700, AT3G09850, AT3G09863, AT3G09915, AT3G09980, AT3G10020, AT3G10120, AT3G10200, AT3G10240, AT3G10250, AT3G10290, AT3G10300, AT3G10310, AT3G10320, AT3G10350, AT3G10439, AT3G10440, AT3G10470, AT3G10540, AT3G10790, AT3G10820, AT3G10840, AT3G10860,
AT3G10930, AT3G10980, AT3G11000, AT3G11060, AT3G11070, AT3G11250, AT3G11320, AT3G11385, AT3G11560, AT3G11590, AT3G11600, AT3G11690, AT3G11770, AT3G11830, AT3G11990, AT3G12030, AT3G12050, AT3G12190, AT3G12420, AT3G12450, AT3G12470, AT3G12510, AT3G12760, AT3G13020, AT3G13070,
AT3G13130, AT3G13140, AT3G13227, AT3G13229, AT3G13250, AT3G13310, AT3G13430, AT3G13525, AT3G13610, AT3G13680, AT3G13760, AT3G13840, AT3G13857, AT3G13880, AT3G13910, AT3G14030, AT3G14075, AT3G14120, AT3G14200, AT3G14280, AT3G14360, AT3G14390, AT3G14452, AT3G14460, AT3G14475,
AT3G14710, AT3G14760, AT3G14780, AT3G14830, AT3G14890, AT3G14970, AT3G14981, AT3G15090, AT3G15115, AT3G15120, AT3G15130, AT3G15220, AT3G15420, AT3G15460, AT3G15520, AT3G15530, AT3G15550, AT3G15570, AT3G15590, AT3G15605, AT3G15630, AT3G15710, AT3G15770, AT3G15780, AT3G15870,
AT3G15909, AT3G16175, AT3G16280, AT3G16330, AT3G16350, AT3G16560, AT3G16565, AT3G16590, AT3G16610, AT3G16840, AT3G17020, AT3G17030, AT3G17110, AT3G17140, AT3G17270, AT3G17340, AT3G17350, AT3G17365, AT3G17770, AT3G17800, AT3G18020, AT3G18291, AT3G18310, AT3G18350, AT3G18535,
AT3G18580, AT3G18600, AT3G18720, AT3G18773, AT3G18790, AT3G18840, AT3G18870, AT3G18900, AT3G18940, AT3G19035, AT3G19080, AT3G19120, AT3G19230, AT3G19274, AT3G19300, AT3G19320, AT3G19370, AT3G19410, AT3G19430, AT3G19460, AT3G19500, AT3G19520, AT3G19550, AT3G19610, AT3G19615,
AT3G19663, AT3G19740, AT3G19780, AT3G19850, AT3G19880, AT3G19895, AT3G20015, AT3G20150, AT3G20180, AT3G20280, AT3G20300, AT3G20530, AT3G20650, AT3G20870, AT3G20975, AT3G20978, AT3G20980, AT3G20990, AT3G21000, AT3G21010, AT3G21020, AT3G21080, AT3G21100, AT3G21295, AT3G21340,
AT3G21390, AT3G21465, AT3G21530, AT3G21570, AT3G21590, AT3G21810, AT3G21960, AT3G22010, AT3G22022, AT3G22040, AT3G22090, AT3G22100, AT3G22160, AT3G22180, AT3G22260, AT3G22275, AT3G22436, AT3G22470, AT3G22510, AT3G22520, AT3G22690, AT3G22910, AT3G22945, AT3G22955, AT3G22968,
AT3G22970, AT3G23085, AT3G23310, AT3G23370, AT3G23420, AT3G23530, AT3G23633, AT3G23680, AT3G23740, AT3G23770, AT3G23910, AT3G23940, AT3G24093, AT3G24240, AT3G24330, AT3G24360, AT3G24490, AT3G24580, AT3G24680, AT3G24740, AT3G24760, AT3G25013, AT3G25150, AT3G25210, AT3G25430,
AT3G25480, AT3G25510, AT3G25545, AT3G25550, AT3G25580, AT3G25597, AT3G25610, AT3G25680, AT3G25750, AT3G25840, AT3G25940, AT3G26020, AT3G26040, AT3G26070, AT3G26110, AT3G26130, AT3G26235, AT3G26265, AT3G26340, AT3G26445, AT3G26450, AT3G26510, AT3G26560, AT3G26630, AT3G26700,
AT3G26775, AT3G26782, AT3G26850, AT3G26855, AT3G26890, AT3G26922, AT3G26990, AT3G27100, AT3G27150, AT3G27320, AT3G27360, AT3G27520, AT3G27555, AT3G27800, AT3G27870, AT3G27930, AT3G28040, AT3G28153, AT3G28170, AT3G28270, AT3G28350, AT3G28412, AT3G28430, AT3G28450, AT3G28530,
AT3G28570, AT3G28611, AT3G28674, AT3G28770, AT3G28915, AT3G29095, AT3G29110, AT3G29120, AT3G29130, AT3G29152, AT3G29175, AT3G29180, AT3G29310, AT3G29550, AT3G29577, AT3G29580, AT3G29772, AT3G29778, AT3G29783, AT3G29786, AT3G30110, AT3G30122, AT3G30170, AT3G30213, AT3G30219,
AT3G30540, AT3G30580, AT3G30711, AT3G30712, AT3G30715, AT3G30716, AT3G30718, AT3G30719, AT3G30727, AT3G30742, AT3G30751, AT3G30763, AT3G30800, AT3G30814, AT3G30834, AT3G30839, AT3G30841, AT3G30849, AT3G30852, AT3G30859, AT3G30867, AT3G31023, AT3G31314, AT3G31374, AT3G31390,
AT3G31402, AT3G31420, AT3G31920, AT3G31940, AT3G31960, AT3G32047, AT3G32112, AT3G32360, AT3G32383, AT3G32385, AT3G32387, AT3G32455, AT3G32465, AT3G32475, AT3G32914, AT3G32925, AT3G32930, AT3G32964, AT3G32980, AT3G33004, AT3G33055, AT3G33058, AT3G33065, AT3G33070, AT3G33136,
AT3G33169, AT3G33201, AT3G33530, AT3G33545, AT3G41979, AT3G42047, AT3G42150, AT3G42155, AT3G42179, AT3G42256, AT3G42270, AT3G42300, AT3G42316, AT3G42320, AT3G42386, AT3G42420, AT3G42431, AT3G42535, AT3G42550, AT3G42622, AT3G42630, AT3G42700, AT3G42723, AT3G42786, AT3G42835,
AT3G42950, AT3G43020, AT3G43095, AT3G43128, AT3G43170, AT3G43175, AT3G43220, AT3G43280, AT3G43291, AT3G43303, AT3G43315, AT3G43402, AT3G43450, AT3G43521, AT3G43575, AT3G43580, AT3G43622, AT3G43650, AT3G43654, AT3G43690, AT3G43715, AT3G43740, AT3G43750, AT3G43955, AT3G44050,
AT3G44100, AT3G44140, AT3G44190, AT3G44264, AT3G44400, AT3G44410, AT3G44430, AT3G44605, AT3G44690, AT3G44700, AT3G44740, AT3G44820, AT3G44935, AT3G44980, AT3G45095, AT3G45110, AT3G45220, AT3G45242, AT3G45243, AT3G45275, AT3G45430, AT3G45440, AT3G45446, AT3G45500, AT3G45530,
AT3G45550, AT3G45577, AT3G45630, AT3G45740, AT3G45760, AT3G45810, AT3G45850, AT3G45851, AT3G45935, AT3G46070, AT3G46206, AT3G46210, AT3G46280, AT3G46360, AT3G46390, AT3G46410, AT3G46430, AT3G46570, AT3G46585, AT3G46600, AT3G46630, AT3G46650, AT3G46750, AT3G46880, AT3G47070,
AT3G47110, AT3G47140, AT3G47230, AT3G47295, AT3G47330, AT3G47410, AT3G47543, AT3G47570, AT3G47965, AT3G48020, AT3G48120, AT3G48195, AT3G48205, AT3G48220, AT3G48235, AT3G48240, AT3G48400, AT3G48480, AT3G48526, AT3G48760, AT3G48770, AT3G48790, AT3G48810, AT3G48880, AT3G48900,
AT3G49000, AT3G49030, AT3G49050, AT3G49055, AT3G49140, AT3G49220, AT3G49320, AT3G49340, AT3G49370, AT3G49480, AT3G49520, AT3G49601, AT3G49630, AT3G49645, AT3G49720, AT3G49770, AT3G49820, AT3G49900, AT3G49960, AT3G50170, AT3G50210, AT3G50370, AT3G50376, AT3G50380, AT3G50420,
AT3G50430, AT3G50520, AT3G50560, AT3G50590, AT3G50620, AT3G50650, AT3G50780, AT3G50835, AT3G50840, AT3G50845, AT3G50860, AT3G50910, AT3G50940, AT3G51050, AT3G51280, AT3G51325, AT3G51540, AT3G51560, AT3G51570, AT3G51720, AT3G51730, AT3G51760, AT3G52170, AT3G52250, AT3G52260,
AT3G52302, AT3G52390, AT3G52630, AT3G52800, AT3G52870, AT3G53040, AT3G53100, AT3G53220, AT3G53235, AT3G53320, AT3G53330, AT3G53550, AT3G53600, AT3G53680, AT3G53740, AT3G53810, AT3G53830, AT3G53840, AT3G53960, AT3G54085, AT3G54160, AT3G54240, AT3G54580, AT3G54880, AT3G54940,
AT3G54970, AT3G54980, AT3G55050, AT3G55240, AT3G55310, AT3G55470, AT3G55573, AT3G55605, AT3G55646, AT3G55700, AT3G55710, AT3G55720, AT3G55795, AT3G55840, AT3G55910, AT3G55960, AT3G56210, AT3G56230, AT3G56320, AT3G56360, AT3G56408, AT3G56480, AT3G56590, AT3G56600, AT3G56680,
AT3G56740, AT3G57200, AT3G57210, AT3G57340, AT3G57370, AT3G57380, AT3G57450, AT3G57480, AT3G57700, AT3G57810, AT3G57880, AT3G58000, AT3G58020, AT3G58030, AT3G58050, AT3G58060, AT3G58140, AT3G58193, AT3G58450, AT3G58470, AT3G58590, AT3G58820, AT3G58960, AT3G59052, AT3G59070,
AT3G59180, AT3G59230, AT3G59290, AT3G59310, AT3G59350, AT3G59430, AT3G59640, AT3G59740, AT3G59750, AT3G59780, AT3G59800, AT3G59860, AT3G59930, AT3G59980, AT3G60040, AT3G60070, AT3G60180, AT3G60210, AT3G60300, AT3G60310, AT3G60380, AT3G60490, AT3G60520, AT3G60540, AT3G60610,
AT3G60660, AT3G60710, AT3G60810, AT3G60920, AT3G60972, AT3G60990, AT3G61020, AT3G61390, AT3G61420, AT3G61545, AT3G61610, AT3G61690, AT3G61700, AT3G61790, AT3G61810, AT3G62010, AT3G62070, AT3G62140, AT3G62260, AT3G62529, AT3G62590, AT3G62725, AT3G62735, AT3G62900, AT3G62970,
AT3G63270, AT3G66652, AT4G00350, AT4G00530, AT4G00670, AT4G00700, AT4G00753, AT4G00940, AT4G00990, AT4G01020, AT4G01030, AT4G01040, AT4G01200, AT4G01210, AT4G01230, AT4G01400, AT4G01455, AT4G01570, AT4G01735, AT4G01810, AT4G01925, AT4G02000, AT4G02040, AT4G02055, AT4G02110,
AT4G02140, AT4G02190, AT4G02230, AT4G02360, AT4G02370, AT4G02425, AT4G02480, AT4G02655, AT4G02660, AT4G02740, AT4G02880, AT4G02910, AT4G02920, AT4G02940, AT4G03063, AT4G03120, AT4G03250, AT4G03420, AT4G03470, AT4G03480, AT4G03565, AT4G03610, AT4G03640, AT4G03800, AT4G04130,
AT4G04150, AT4G04250, AT4G04260, AT4G04340, AT4G04480, AT4G04545, AT4G04580, AT4G04600, AT4G04614, AT4G04692, AT4G04760, AT4G04957, AT4G04980, AT4G05140, AT4G05170, AT4G05240, AT4G05310, AT4G05360, AT4G05430, AT4G05470, AT4G05540, AT4G05556, AT4G05582, AT4G05620, AT4G05631,
AT4G05632, AT4G06479, AT4G06487, AT4G06510, AT4G06551, AT4G06591, AT4G06596, AT4G06601, AT4G06619, AT4G06637, AT4G06646, AT4G06692, AT4G06700, AT4G06710, AT4G06720, AT4G07324, AT4G07331, AT4G07334, AT4G07415, AT4G07460, AT4G07504, AT4G07583, AT4G07740, AT4G07744, AT4G07747,
AT4G07825, AT4G07830, AT4G07856, AT4G07917, AT4G07933, AT4G07938, AT4G07950, AT4G08033, AT4G08072, AT4G08074, AT4G08076, AT4G08090, AT4G08099, AT4G08107, AT4G08110, AT4G08145, AT4G08230, AT4G08262, AT4G08263, AT4G08267, AT4G08275, AT4G08280, AT4G08340, AT4G08400, AT4G08420,
AT4G08455, AT4G08510, AT4G08550, AT4G08555, AT4G08670, AT4G08690, AT4G08695, AT4G08790, AT4G08850, AT4G08869, AT4G08872, AT4G08895, AT4G08910, AT4G08960, AT4G08967, AT4G08990, AT4G09040, AT4G09090, AT4G09150, AT4G09300, AT4G09340, AT4G09360, AT4G09425, AT4G09432, AT4G09520,
AT4G09530, AT4G09580, AT4G09640, AT4G09647, AT4G09700, AT4G09731, AT4G09810, AT4G09870, AT4G09890, AT4G09920, AT4G10000, AT4G10050, AT4G10110, AT4G10130, AT4G10170, AT4G10230, AT4G10330, AT4G10410, AT4G10430, AT4G10440, AT4G10480, AT4G10490, AT4G10780, AT4G10820, AT4G10955,
AT4G11120, AT4G11175, AT4G11211, AT4G11270, AT4G11300, AT4G11310, AT4G11355, AT4G11380, AT4G11385, AT4G11450, AT4G11540, AT4G11560, AT4G11770, AT4G11911, AT4G11940, AT4G11950, AT4G12005, AT4G12010, AT4G12160, AT4G12240, AT4G12410, AT4G12450, AT4G12530, AT4G12580, AT4G12617,
AT4G12690, AT4G12710, AT4G12770, AT4G12900, AT4G12915, AT4G13070, AT4G13110, AT4G13266, AT4G13470, AT4G13490, AT4G13550, AT4G13580, AT4G13611, AT4G13615, AT4G13620, AT4G13710, AT4G13965, AT4G13992, AT4G14060, AT4G14149, AT4G14170, AT4G14190, AT4G14270, AT4G14272, AT4G14280,
AT4G14300, AT4G14310, AT4G14368, AT4G14370, AT4G14385, AT4G14390, AT4G14480, AT4G14695, AT4G14730, AT4G14970, AT4G14990, AT4G15050, AT4G15061, AT4G15240, AT4G15260, AT4G15270, AT4G15420, AT4G15545, AT4G15660, AT4G15670, AT4G15720, AT4G15810, AT4G15820, AT4G15840, AT4G15930,
AT4G16008, AT4G16060, AT4G16140, AT4G16190, AT4G16267, AT4G16330, AT4G16500, AT4G16510, AT4G16550, AT4G16580, AT4G16660, AT4G16670, AT4G16745, AT4G16850, AT4G16880, AT4G16920, AT4G16940, AT4G17085, AT4G17098, AT4G17100, AT4G17150, AT4G17240, AT4G17250, AT4G17310, AT4G17420,
AT4G17565, AT4G17585, AT4G17616, AT4G17670, AT4G17740, AT4G17780, AT4G17800, AT4G17830, AT4G17850, AT4G18030, AT4G18060, AT4G18220, AT4G18260, AT4G18335, AT4G18380, AT4G18450, AT4G18570, AT4G18596, AT4G18660, AT4G18670, AT4G18810, AT4G18820, AT4G18823, AT4G18950, AT4G19045,
AT4G19070, AT4G19160, AT4G19180, AT4G19220, AT4G19239, AT4G19430, AT4G19440, AT4G19450, AT4G19470, AT4G19530, AT4G19570, AT4G19645, AT4G19800, AT4G19830, AT4G19865, AT4G19970, AT4G20160, AT4G20210, AT4G20220, AT4G20230, AT4G20310, AT4G20325, AT4G20350, AT4G20520, AT4G20760,
AT4G20810, AT4G20860, AT4G20880, AT4G20920, AT4G20980, AT4G21010, AT4G21020, AT4G21105, AT4G21110, AT4G21445, AT4G21580, AT4G21705, AT4G21880, AT4G21890, AT4G21895, AT4G21950, AT4G22000, AT4G22066, AT4G22120, AT4G22170, AT4G22180, AT4G22280, AT4G22580, AT4G22630, AT4G22740,
AT4G22760, AT4G22770, AT4G22810, AT4G22960, AT4G22990, AT4G23040, AT4G23050, AT4G23120, AT4G23460, AT4G23470, AT4G23490, AT4G23510, AT4G23530, AT4G23540, AT4G23620, AT4G23680, AT4G23720, AT4G23820, AT4G23880, AT4G23895, AT4G23910, AT4G23950, AT4G24050, AT4G24290, AT4G24300,
AT4G24420, AT4G24480, AT4G24590, AT4G24600, AT4G24760, AT4G24810, AT4G24820, AT4G24840, AT4G24860, AT4G24910, AT4G24973, AT4G24977, AT4G25070, AT4G25235, AT4G25330, AT4G25370, AT4G25550, AT4G25620, AT4G25690, AT4G25730, AT4G25800, AT4G25885, AT4G26010, AT4G26060, AT4G26180,
AT4G26365, AT4G26390, AT4G26550, AT4G26630, AT4G26650, AT4G26710, AT4G26860, AT4G26910, AT4G26990, AT4G27200, AT4G27220, AT4G27270, AT4G27390, AT4G27435, AT4G27480, AT4G27640, AT4G27652, AT4G27657, AT4G27875, AT4G27890, AT4G28010, AT4G28070, AT4G28100, AT4G28140, AT4G28430,
AT4G28450, AT4G28480, AT4G28652, AT4G28740, AT4G28770, AT4G28830, AT4G28870, AT4G28890, AT4G29070, AT4G29120, AT4G29310, AT4G29450, AT4G29530, AT4G29580, AT4G29640, AT4G29690, AT4G29770, AT4G29790, AT4G29905, AT4G29920, AT4G29930, AT4G29950, AT4G29980, AT4G30030, AT4G30100,
AT4G30230, AT4G30240, AT4G30310, AT4G30350, AT4G30380, AT4G30450, AT4G30460, AT4G30490, AT4G30650, AT4G30790, AT4G30825, AT4G30840, AT4G30845, AT4G30990, AT4G31010, AT4G31020, AT4G31060, AT4G31170, AT4G31210, AT4G31310, AT4G31320, AT4G31430, AT4G31510, AT4G31530, AT4G31570,
AT4G31615, AT4G31620, AT4G31690, AT4G31695, AT4G31760, AT4G31805, AT4G31890, AT4G32020, AT4G32050, AT4G32120, AT4G32175, AT4G32340, AT4G32360, AT4G32420, AT4G32480, AT4G32590, AT4G32605, AT4G32610, AT4G32620, AT4G32670, AT4G32750, AT4G32760, AT4G32785, AT4G32820, AT4G32870,
AT4G32900, AT4G32920, AT4G32930, AT4G32960, AT4G33140, AT4G33180, AT4G33420, AT4G33440, AT4G33550, AT4G33660, AT4G33690, AT4G33770, AT4G33820, AT4G33890, AT4G33920, AT4G33930, AT4G33980, AT4G33985, AT4G34170, AT4G34265, AT4G34290, AT4G34320, AT4G34550, AT4G34555, AT4G34560,
AT4G34660, AT4G34730, AT4G34920, AT4G34930, AT4G34950, AT4G35070, AT4G35080, AT4G35130, AT4G35220, AT4G35240, AT4G35530, AT4G35680, AT4G35690, AT4G35710, AT4G35750, AT4G35820, AT4G35870, AT4G35980, AT4G35985, AT4G36000, AT4G36032, AT4G36105, AT4G36150, AT4G36180, AT4G36210,
AT4G36390, AT4G36430, AT4G36520, AT4G36550, AT4G36580, AT4G36600, AT4G36610, AT4G36648, AT4G36750, AT4G36791, AT4G36840, AT4G36988, AT4G37022, AT4G37130, AT4G37190, AT4G37250, AT4G37440, AT4G37510, AT4G37560, AT4G37570, AT4G37660, AT4G37705, AT4G37900, AT4G37950, AT4G38020,
AT4G38030, AT4G38040, AT4G38060, AT4G38070, AT4G38100, AT4G38215, AT4G38490, AT4G38540, AT4G38560, AT4G38650, AT4G38870, AT4G39060, AT4G39110, AT4G39170, AT4G39230, AT4G39235, AT4G39270, AT4G39300, AT4G39360, AT4G39361, AT4G39420, AT4G39470, AT4G39520, AT4G39600, AT4G39630,
AT4G39790, AT4G39820, AT4G39830, AT4G39860, AT4G39865, AT4G39880, AT4G39925, AT4G39952, AT4G39955, AT4G40000, AT59, AT5G01010, AT5G01160, AT5G01200, AT5G01260, AT5G01300, AT5G01350, AT5G01420, AT5G01440, AT5G01445, AT5G01460, AT5G01700, AT5G01720, AT5G01740, AT5G01849,
AT5G01880, AT5G01970, AT5G02070, AT5G02180, AT5G02240, AT5G02370, AT5G02385, AT5G02430, AT5G02450, AT5G02540, AT5G02660, AT5G02710, AT5G02720, AT5G02760, AT5G02811, AT5G02830, AT5G02870, AT5G02980, AT5G03010, AT5G03030, AT5G03285, AT5G03320, AT5G03330, AT5G03370, AT5G03400,
AT5G03430, AT5G03435, AT5G03460, AT5G03560, AT5G03620, AT5G03668, AT5G03710, AT5G03775, AT5G03858, AT5G03870, AT5G03890, AT5G03930, AT5G03990, AT5G04020, AT5G04090, AT5G04390, AT5G04420, AT5G04610, AT5G04670, AT5G04680, AT5G04730, AT5G04750, AT5G04840, AT5G04960, AT5G05010,
AT5G05020, AT5G05050, AT5G05220, AT5G05320, AT5G05550, AT5G05570, AT5G05750, AT5G05830, AT5G05990, AT5G06010, AT5G06030, AT5G06060, AT5G06265, AT5G06350, AT5G06360, AT5G06370, AT5G06400, AT5G06420, AT5G06550, AT5G06570, AT5G06590, AT5G06685, AT5G06750, AT5G07380, AT5G07505,
AT5G07650, AT5G07685, AT5G07730, AT5G07810, AT5G07950, AT5G07970, AT5G08010, AT5G08250, AT5G08415, AT5G08420, AT5G08440, AT5G08480, AT5G08670, AT5G08690, AT5G08695, AT5G08750, AT5G08760, AT5G09290, AT5G09800, AT5G09880, AT5G09890, AT5G09910, AT5G09940, AT5G10020, AT5G10060,
AT5G10130, AT5G10200, AT5G10210, AT5G10290, AT5G10320, AT5G10350, AT5G10540, AT5G10620, AT5G10660, AT5G10695, AT5G10710, AT5G10890, AT5G10900, AT5G10970, AT5G11000, AT5G11027, AT5G11140, AT5G11220, AT5G11242, AT5G11310, AT5G11340, AT5G11410, AT5G11500, AT5G11560, AT5G11570,
AT5G11610, AT5G11700, AT5G11760, AT5G11850, AT5G11870, AT5G11880, AT5G12000, AT5G12043, AT5G12100, AT5G12110, AT5G12350, AT5G12400, AT5G12410, AT5G12460, AT5G12890, AT5G12910, AT5G12940, AT5G13100, AT5G13130, AT5G13181, AT5G13200, AT5G13360, AT5G13370, AT5G13470, AT5G13475,
AT5G13590, AT5G13900, AT5G13920, AT5G13940, AT5G13980, AT5G14011, AT5G14020, AT5G14080, AT5G14090, AT5G14105, AT5G14150, AT5G14210, AT5G14230, AT5G14330, AT5G14370, AT5G14430, AT5G14580, AT5G14590, AT5G14602, AT5G14680, AT5G14710, AT5G14830, AT5G14890, AT5G15010, AT5G15030,
AT5G15080, AT5G15480, AT5G15500, AT5G15550, AT5G15640, AT5G15660, AT5G15670, AT5G15680, AT5G15802, AT5G15940, AT5G15950, AT5G15980, AT5G16010, AT5G16030, AT5G16090, AT5G16120, AT5G16160, AT5G16210, AT5G16300, AT5G16550, AT5G16610, AT5G16650, AT5G16720, AT5G16730, AT5G16740,
AT5G16800, AT5G16900, AT5G16930, AT5G16990, AT5G17000, AT5G17150, AT5G17190, AT5G17280, AT5G17410, AT5G17530, AT5G17570, AT5G17590, AT5G17630, AT5G17680, AT5G17725, AT5G17780, AT5G17830, AT5G17930, AT5G17980, AT5G18040, AT5G18065, AT5G18130, AT5G18150, AT5G18160, AT5G18180,
AT5G18190, AT5G18220, AT5G18230, AT5G18320, AT5G18340, AT5G18350, AT5G18390, AT5G18420, AT5G18450, AT5G18470, AT5G18475, AT5G18700, AT5G18730, AT5G18740, AT5G18748, AT5G18755, AT5G18900, AT5G18940, AT5G18970, AT5G18980, AT5G19060, AT5G19090, AT5G19097, AT5G19130, AT5G19165,
AT5G19190, AT5G19300, AT5G19350, AT5G19420, AT5G19480, AT5G19500, AT5G19730, AT5G19810, AT5G19830, AT5G19840, AT5G19850, AT5G19875, AT5G19920, AT5G19970, AT5G20000, AT5G20030, AT5G20050, AT5G20080, AT5G20120, AT5G20200, AT5G20220, AT5G20310, AT5G20610, AT5G20736, AT5G20780,
AT5G20820, AT5G20840, AT5G20860, AT5G20885, AT5G20890, AT5G20940, AT5G21020, AT5G21080, AT5G21090, AT5G21222, AT5G21940, AT5G22050, AT5G22070, AT5G22160, AT5G22170, AT5G22310, AT5G22355, AT5G22390, AT5G22440, AT5G22450, AT5G22470, AT5G22520, AT5G22580, AT5G22670, AT5G22720,
AT5G22780, AT5G22794, AT5G22870, AT5G22920, AT5G23100, AT5G23110, AT5G23155, AT5G23200, AT5G23350, AT5G23380, AT5G23430, AT5G23480, AT5G23490, AT5G23540, AT5G23600, AT5G23690, AT5G23710, AT5G23850, AT5G23989, AT5G24000, AT5G24060, AT5G24080, AT5G24130, AT5G24155, AT5G24190,
AT5G24210, AT5G24250, AT5G24370, AT5G24490, AT5G24740, AT5G24760, AT5G24810, AT5G24820, AT5G25040, AT5G25100, AT5G25170, AT5G25270, AT5G25280, AT5G25300, AT5G25450, AT5G25475, AT5G25754, AT5G25770, AT5G25850, AT5G25930, AT5G26100, AT5G26150, AT5G26250, AT5G26320, AT5G26582,
AT5G26600, AT5G26640, AT5G26717, AT5G26730, AT5G26760, AT5G26770, AT5G26840, AT5G27160, AT5G27230, AT5G27280, AT5G27340, AT5G27345, AT5G27430, AT5G27460, AT5G27603, AT5G27800, AT5G27845, AT5G27900, AT5G27920, AT5G27950, AT5G27970, AT5G28140, AT5G28141, AT5G28145, AT5G28160,
AT5G28190, AT5G28230, AT5G28295, AT5G28310, AT5G28465, AT5G28468, AT5G28495, AT5G28500, AT5G28520, AT5G28523, AT5G28580, AT5G28662, AT5G28667, AT5G28672, AT5G28675, AT5G28692, AT5G28698, AT5G28750, AT5G28773, AT5G28776, AT5G28823, AT5G28885, AT5G28892, AT5G28920, AT5G28926,
AT5G28927, AT5G28937, AT5G28940, AT5G28996, AT5G29020, AT5G29040, AT5G29053, AT5G29408, AT5G29591, AT5G29613, AT5G29805, AT5G30060, AT5G30410, AT5G30450, AT5G30480, AT5G30490, AT5G30628, AT5G31685, AT5G31873, AT5G32037, AT5G32042, AT5G32072, AT5G32386, AT5G32400, AT5G32440,
AT5G32460, AT5G32616, AT5G32624, AT5G32850, AT5G32900, AT5G33075, AT5G33100, AT5G33175, AT5G33258, AT5G33300, AT5G33303, AT5G33382, AT5G33399, AT5G33406, AT5G33421, AT5G33428, AT5G33715, AT5G34696, AT5G34749, AT5G34780, AT5G34810, AT5G34839, AT5G34846, AT5G34847, AT5G34854,
AT5G34857, AT5G34861, AT5G34864, AT5G34882, AT5G35111, AT5G35160, AT5G35180, AT5G35200, AT5G35207, AT5G35320, AT5G35344, AT5G35400, AT5G35413, AT5G35430, AT5G35450, AT5G35460, AT5G35555, AT5G35606, AT5G35615, AT5G35760, AT5G35800, AT5G35805, AT5G35880, AT5G35930, AT5G35935,
AT5G35960, AT5G35965, AT5G35995, AT5G36228, AT5G36300, AT5G36937, AT5G37010, AT5G37030, AT5G37070, AT5G37072, AT5G37145, AT5G37240, AT5G37340, AT5G37360, AT5G37380, AT5G37381, AT5G37400, AT5G37445, AT5G37485, AT5G37490, AT5G37540, AT5G37550, AT5G37570, AT5G37670, AT5G37730,
AT5G37732, AT5G37790, AT5G37860, AT5G37875, AT5G37930, AT5G37960, AT5G37970, AT5G38005, AT5G38020, AT5G38035, AT5G38100, AT5G38197, AT5G38220, AT5G38270, AT5G38383, AT5G38550, AT5G38570, AT5G38720, AT5G38810, AT5G38870, AT5G38910, AT5G38990, AT5G39000, AT5G39020, AT5G39090,
AT5G39120, AT5G39245, AT5G39380, AT5G39390, AT5G39410, AT5G39430, AT5G39460, AT5G39480, AT5G39770, AT5G39785, AT5G39790, AT5G39895, AT5G39900, AT5G39970, AT5G39995, AT5G40030, AT5G40060, AT5G40080, AT5G40100, AT5G40110, AT5G40150, AT5G40270, AT5G40410, AT5G40570, AT5G40645
